GOBP_LEUKOTRIENE_CATABOLIC_PROCESS
Mus musculus, MSigDB 2026.2.Mm, GO biological process

leukotriene catabolic process

Exact source: GO:0036100

Members (14):
- Cyp4a10 (cytochrome P450, family 4, subfamily a, polypeptide 10)
- Cyp4a12a (cytochrome P450, family 4, subfamily a, polypeptide 12a)
- Cyp4a12b (cytochrome P450, family 4, subfamily a, polypeptide 12B)
- Cyp4a14 (cytochrome P450, family 4, subfamily a, polypeptide 14)
- Cyp4a29 (cytochrome P450, family 4, subfamily a, polypeptide 29)
- Cyp4a30b (cytochrome P450, family 4, subfamily a, polypeptide 30b)
- Cyp4a31 (cytochrome P450, family 4, subfamily a, polypeptide 31)
- Cyp4a32 (cytochrome P450, family 4, subfamily a, polypeptide 32)
- Cyp4f14 (cytochrome P450, family 4, subfamily f, polypeptide 14)
- Cyp4f15 (cytochrome P450, family 4, subfamily f, polypeptide 15)
- Cyp4f18 (cytochrome P450, family 4, subfamily f, polypeptide 18)
- Cyp4f40 (cytochrome P450, family 4, subfamily f, polypeptide 40)
- Dpep1 (dipeptidase 1)
- Dpep2 (dipeptidase 2)
